Gene set: Nephritis
Species: Homo sapiens
Database: Harmonizome dataset DISEASES Experimental Gene-Disease Association Evidence Scores 2025
Set type: disease
Association: gene-disease associations by integrating evidence from experimental studies
Measurement: genetic association by data aggregation from genome-wide association and other genetic association studies

Genes (219):
LY75, ITGB6, PLA2R1, HLA-DRB1, HLA-DQA1, PSORS1C1, POU5F1, CCHCR1, PSORS1C2, TCF19, C6orf15, GPSM3, NOTCH4, TNXB, HLA-DRB5, BTNL2, TSBP1, MUC22, HLA-DQA2, HLA-DQB2, DEFA3, DEFA1, DEFA1B, SLC44A4, ZBTB12,
C4A, C2, CFB, WHR1, EHMT2, NELFE, DXO, C6orf47, TNF, LY6G6F, CSNK2B, GPANK1, APOM, DDAH2, MPIG6B, LY6G5B, PRRC2A, BAG6, LTA, LY6G6C, LY6G6D, LTB, CLIC1, LST1, NCR3,
DEFA5, LY6G5C, AIF1, ABHD16A, DEFB1, DEFA4, DEFA6, HLA-DRA, EGFL8, AGPAT1, PBX2, FKBPL, RNF5, PPT2, PRRT1, ATF6B, AGER, SLC39A8, NFKB1, MANBA, HLA-C, CYP21A2, C4B, ITGAX, ITGAM,
COX6A2, ITGAD, ZNF843, ATP6V1G2, DDX39B, NFKBIL1, MSH5, SAPCD1, CAPZA2, MET, VARS1, LSM2, HSPA1B, HSPA1A, HSPA1L, NEU1, HLA-DOB, MUC21, DDR1, GTF2H4, VARS2, SFTA2, MUCL3, HLA-DPA1, HLA-DPB1,
COL11A2, HORMAD2, MTMR3, KCNT2, CFHR3, CFH, HLA-DOA, ATP1B2, SAT2, CD68, SENP3, SOX15, FXR2, EIF4A1, TNFSF13, TNFSF12, POLR2A, SHBG, MPDU1, CFL1, SNX32, AP5B1, RNASEH2C, MUS81, KAT5,
CTSW, OVOL1, FIBP, EFEMP2, RXRB, HSD17B8, RING1, SLC39A7, SNAPC4, PMPCA, SEC16A, CARD9, DNLZ, ENTR1, GPSM1, INPP5E, CCDC187, DUSP22, TXNL4B, DHODH, HPR, HP, ATXN1L, PKD1L3, ZNF821,
IST1, SLC35G6, ZBTB4, HLA-B, BRD2, TAP1, HLA-DMA, PSMB9, HLA-DMB, WRAP53, TP53, POLR1C, MRPS18A, RAPH1, CD28, ST6GAL1, RPL39L, LYN, XKR5, AGPAT5, ODF1, ZCCHC24, TAP2, PSMB8, PPIF,
ZMIZ1, FCRL4, EXT2, ACCS, ACCSL, VAV3, UQCR11, TCF3, PLK5, ADAMTSL5, MEX3D, MBD3, PUS10, RREB1, PAPOLG, REL, SSR1, MPRIP, TNFRSF13B, REEP3, JMJD1C, NLRP2, KIR3DL2, FCAR, KIR2DL4,
KIR3DL1, NCR1, NLRP7, TNFSF15, TNFSF8, IRF4, CCR6, RNASET2, RNF39, PPP1R11, HLA-A, FCRL5, FCRL2, FCRL3, IRF8, TNFSF4, PF4V1, CXCL1, CXCL6
